# Cerebral Ischemia

Organism: Homo sapiens
Source: DisGeNET, all sources
Class: Pathologic Function

Score 0.3 or more (60):
CCL2, ASIC1, ADD3, PARP1, ALB, BDNF, CASP3, CASP9, CAT, CEBPB, CHRM1, CCR4, ACE, EGR1, F2, F5, GPX1, HIF1A, ICAM1, IL1A, IL1B, IL1RN, IL6, IL10RB, IL12RB1,
IL17A, IL18, CXCL10, JUN, MMP9, MPO, MTHFR, NFKB1, NFKBIA, NOS2, PLAT, PLAU, MAPK1, MAPK3, MAP2K1, PTGS2, RB1, RELA, CCL3, CCL4, CCL11, SELE, SOD1, SOD2, STAT3,
TNF, TNFRSF1A, TNFRSF1B, TP53, UCP2, DYNLL1, IL17RA, BBC3, CYCS, DIABLO

Score 0.1 to 0.3 (60):
- APP (amyloid beta precursor protein)
- FAS (Fas cell surface death receptor)
- BRAF (B-Raf proto-oncogene, serine/threonine kinase)
- C4A (complement C4A (Chido/Rodgers blood group))
- CBS (cystathionine beta-synthase)
- CCR1 (C-C motif chemokine receptor 1)
- CTLA4 (cytotoxic T-lymphocyte associated protein 4)
- CTNNB1 (catenin beta 1)
- ELN (elastin)
- FBN2 (fibrillin 2)
- GCDH (glutaryl-CoA dehydrogenase)
- GTF2I (general transcription factor IIi)
- HLA-B (major histocompatibility complex, class I, B)
- HLA-DPA1 (major histocompatibility complex, class II, DP alpha 1)
- HLA-DPB1 (major histocompatibility complex, class II, DP beta 1)
- IL10 (interleukin 10)
- IL12A (interleukin 12A)
- IL12B (interleukin 12B)
- JAK2 (Janus kinase 2)
- LIMK1 (LIM domain kinase 1)
- MEFV (MEFV innate immunity regulator, pyrin)
- MT-CO1 (mitochondrially encoded cytochrome c oxidase I)
- MT-CO2 (mitochondrially encoded cytochrome c oxidase II)
- MT-CO3 (mitochondrially encoded cytochrome c oxidase III)
- MT-ND1 (mitochondrially encoded NADH dehydrogenase 1)
- MT-ND4 (mitochondrially encoded NADH dehydrogenase 4)
- MT-ND5 (mitochondrially encoded NADH dehydrogenase 5)
- MT-ND6 (mitochondrially encoded NADH dehydrogenase 6)
- MT-TF (mitochondrially encoded tRNA phenylalanine)
- MT-TH (mitochondrially encoded tRNA histidine)
- MT-TL1 (mitochondrially encoded tRNA leucine 1 (UUA/G))
- MT-TQ (mitochondrially encoded tRNA glutamine)
- MT-TS1 (mitochondrially encoded tRNA serine 1 (UCN))
- MT-TS2 (mitochondrially encoded tRNA serine 2 (AGU/C))
- MT-TW (mitochondrially encoded tRNA tryptophan)
- MYH7 (myosin heavy chain 7)
- NOTCH3 (notch receptor 3)
- PIK3CA (phosphatidylinositol-4,5-bisphosphate 3-kinase catalytic subunit alpha)
- PRTN3 (proteinase 3)
- RFC2 (replication factor C subunit 2)
- ATXN2 (ataxin 2)
- SCNN1A (sodium channel epithelial 1 subunit alpha)
- SCNN1B (sodium channel epithelial 1 subunit beta)
- SCNN1G (sodium channel epithelial 1 subunit gamma)
- STAT4 (signal transducer and activator of transcription 4)
- MLX (MAX dimerization protein MLX)
- TLR4 (toll like receptor 4)
- CLIP2 (CAP-Gly domain containing linker protein 2)
- KLRC4 (killer cell lectin like receptor C4)
- IKBKG (inhibitor of nuclear factor kappa B kinase regulatory subunit gamma)
- BAZ1B (bromodomain adjacent to zinc finger domain 1B)
- GTF2IRD1 (GTF2I repeat domain containing 1)
- SH2B3 (SH2B adaptor protein 3)
- PTPN22 (protein tyrosine phosphatase non-receptor type 22)
- TBL2 (transducin beta like 2)
- ERAP1 (endoplasmic reticulum aminopeptidase 1)
- IL23R (interleukin 23 receptor)
- NAGS (N-acetylglutamate synthase)
- UBAC2 (UBA domain containing 2)
- IL12A-AS1 (IL12A antisense RNA 1)

UMLS: C0917798
